Partington syndrome
Homo sapiens, Rat Genome Database disease ontology annotations

A syndrome characterized by intellectual disability, focal dystonia of the hands and dysarthria.

Identifier: DOID:14744
Synonyms: mental retardation-dystonic movements-ataxia-seizures syndrome; MRX36; MRXS1; Partington X-linked mental retardation syndrome; PRTS; Russell-Silver-Like Syndrome with Skin Pigmentation
Parent terms: is a syndromic X-linked intellectual disability; is a X-linked recessive disease; is a pigmentation disease; is a visual epilepsy; is a Ataxia
Evidence codes: EXP inferred from experiment; IAGP association of genotype and phenotype

Genes annotated directly (1):
- ARX (aristaless related homeobox): EXP from CTD; IAGP from ClinVar; IAGP from OMIM; 4 more
